microRNA set: KCTD7
Species: Homo sapiens
Database: miEAA, NPInter mature

microRNAs (16):
- hsa-miR-1183
- hsa-miR-20a-3p
- hsa-miR-27a-3p
- hsa-miR-323a-3p
- hsa-miR-340-3p
- hsa-miR-346
- hsa-miR-377-3p
- hsa-miR-421
- hsa-miR-4270
- hsa-miR-4297
- hsa-miR-491-3p
- hsa-miR-519c-3p
- hsa-miR-519d-3p
- hsa-miR-526b-3p
- hsa-miR-543
- hsa-miR-888-3p
